Disease: Leber plus disease
Species: Rattus norvegicus
Database: Rat Genome Database disease ontology annotations
Description: A syndrome characterized by Leber's hereditary optic neuropathy in combination with other serious systemic or neurological abnormalities.
Identifier: DOID:0111754
Synonyms: LHON plus disease
Parent terms: is a syndrome; is a Leber hereditary optic neuropathy
Evidence codes: ISO sequence orthology; ISS sequence or structural similarity

Genes annotated directly (2):
- Ndufaf5 (NADH:ubiquinone oxidoreductase complex assembly factor 5): ISO from ClinVar PMID:25741868
- Prickle3 (prickle planar cell polarity protein 3): ISS from MouseDO
